Gene set: embryonic caudal fin morphogenesis (GO:0035124)
Species: Danio rerio
Database: FishEnrichr library GO Biological Process GeneRIF
Set type: genes linked to the term through PubMed papers that mention both

Genes (10):
aldh1a2, col9a1b, ctnnb1, esr2a, fam53b, mmp15a, mmp15b, pcgf1, spon1b, wnt8a
